Organism: Macaca mulatta
Source: Gene Ontology annotations
Aspect: biological process
Evidence codes: IEA electronic annotation

Genes annotated directly: involved in, IEA (5):
GLRB, KCNA1, TUBA4A, NPR2, UCN

Further genes annotated to more specific terms (1):
- DRD3 (dopamine receptor D3)

GO term: startle response
An action or movement due to the application of a sudden unexpected stimulus.
Identifier: GO:0001964
Parent terms: is a response to external stimulus; is a neuromuscular process
Child terms with annotated genes: prepulse inhibition (1)
